PD228501
Homo sapiens, Probes & Drugs

Targets (8):
- ALDH1A1 (aldehyde dehydrogenase 1 family member A1): biochemical pActivity 4.55
- ATM (ATM serine/threonine kinase): biochemical pActivity 4.5
- FFP: biochemical pActivity 4.65
- HPGD (15-hydroxyprostaglandin dehydrogenase): biochemical pActivity 4.55
- HSD17B10 (hydroxysteroid 17-beta dehydrogenase 10): biochemical pActivity 4.5
- IMPA1 (inositol monophosphatase 1): biochemical pActivity 4.55
- LMNA (lamin A/C): biochemical pActivity 4.5
- MAPT (microtubule associated protein tau): biochemical pActivity 5.15
